Organism: Homo sapiens
Source: Alliance of Genome Resources disease annotations
Evidence codes: IAGP association of genotype and phenotype

Associated genes (1):
- ENTPD1 (ectonucleoside triphosphate diphosphohydrolase 1): implicated, IAGP

Disease: hereditary spastic paraplegia 64
A hereditary spastic paraplegia that has material basis in mutation in the ENTPD1 gene on chromosome 10q24.
Identifier: DOID:0110815
Synonyms: autosomal recessive spastic paraplegia 64; autosomal recessive spastic paraplegia type 64; SPG64
Parent terms: is a autosomal recessive disease; is a hereditary spastic paraplegia
